DrugBank Drug Targets
Organism: Homo sapiens
Source: Harmonizome
Sets of proteins targeted by drugs by manual literature curation

## CRA_1144
Genes: HPN, PRSS1

## Olcegepant
Genes: CALCA

## Fotemustine
Genes: TXNRD1

## Lindane
Genes: GABRB1, GLRA1, GLRA2, GLRA3, GLRB

## Ethanolamine
Genes: ANXA3

## Proparacaine
Genes: SCN10A

## RU84687
Genes: SRC

## C31G
Genes: CD9

## Corticotropin
Genes: CRH, CYP24A1, CYP27B1, HSD3B2, MC2R

## (2S)-2-(biphenyl-4-yloxy)-3-phenylpropanoic acid
Genes: PPARG

## ONO-6818
Genes: CELA1, ELANE

## Clodronate
Genes: PTGS2, SLC25A4, SLC25A5, SLC25A6

## 9,10-Deepithio-9,10-Didehydroacanthifolicin
Genes: PPP1CC

## TTNPB
Genes: RARB

## (2S)-3-[(9H-fluoren-9-ylideneamino)oxy]-2-methylpropanoic acid
Genes: TTR

## Cryptenamine
Genes: CHRM1, CHRM2, CHRM3, CHRM4, CHRM5

## Nilutamide
Genes: AR, CYP2C19, CYP2C8, CYP2C9, POR

## 2-(2-HYDROXYETHYLAMINO)-6-(3-CHLOROANILINO)-9-ISOPROPYLPURINE
Genes: CSNK1G1, MERTK

## PHENYL[1-(N-SUCCINYLAMINO)PENTYL]PHOSPHONATE
A hapten and transition state analogue containing phenylphosphonate and succinoylamino moieties. (Chemical Entities of Biological Interest Ontology, CHEBI_43012)
Genes: IGKC

## Penbutolol
Genes: ADRB1, ADRB2, HTR1A, HTR1B, ORM1

## XL418
Genes: BTK

## Quisqualate
Genes: GRIA2, GRIK2

## 5-Phenylsulfanyl-2,4-Quinazolinediamine
Genes: DHFR2

## Debrisoquin
Genes: CYP1A1, SLC6A2

## Arbaclofen Placarbil
Genes: GABBR1, GABBR2, SLC16A1

## Cerulenin
An epoxydodecadienamide isolated from several species, including Acremonium, Acrocylindrum and Helicoceras. It inhibits the biosynthesis of several lipids by interfering with enzyme function. (Chemical Entities of Biological Interest Ontology, CHEBI_171741)
Genes: FASN

## Tetrabenazine
Genes: CBR1, DRD2, SLC18A2

## 10,11-dimethoxy-4-methyldibenzo[c,f]-2,7-naphthyridine-3,6-diamine
Genes: PDPK1

## Clevidipine
Genes: BCHE, CACNA1C, CACNA1D, CACNA1F, CACNA1S

## Bromopride
Genes: DRD2

